microRNA set: RP11-365P13.3
Species: Homo sapiens
Database: miEAA, NPInter precursor

microRNAs (6):
hsa-mir-107, hsa-mir-148a, hsa-mir-148b, hsa-mir-194-2, hsa-mir-222, hsa-mir-6838
